Gene list: respiratory chain complex iv assembly
Species: Homo sapiens
Database: Harmonizome dataset GO Biological Process Annotations 2015
Description: The aggregation, arrangement and bonding together of a set of components to form respiratory chain complex IV (also known as cytochrome c oxidase), the terminal member of the respiratory chain of the mitochondrion and some aerobic bacteria. Cytochrome c oxidases are multi-subunit enzymes containing from 13 subunits in the mammalian mitochondrial form to 3-4 subunits in the bacterial forms. (Gene Ontology, GO_0008535)
Link: http://amigo.geneontology.org/amigo/term/GO:0008535
Set type: biological process

Genes (15):
SCO1, COA3, COX15, COX10, CHCHD5, COX11, COX19, MT-CO3, TIMM21, BCS1L, COX18, SURF1, SCO2, COX14, COA1
